# positive regulation of lymphocyte proliferation (GO:0050671)

Organism: Danio rerio
Source: FishEnrichr library GO Biological Process 2018
Set type: genes annotated to a Gene Ontology biological process

Genes (9):
hhla2a, hhla2b, il6st, LOC103909728, sash3, si:ch211-241b2, si:ch211-24o10, si:dkey-15j16, si:dkey-22i16
